Organism: Homo sapiens
Source: Harmonizome dataset CTD Gene-Chemical Interactions
Set type: chemical
Association: gene-chemical associations by manual literature curation
Measurement: association by literature curation

Genes (41):
- CAT (catalase)
- CASP9 (caspase 9)
- BCL2 (BCL2 apoptosis regulator)
- BID (BH3 interacting domain death agonist)
- CASP8 (caspase 8)
- TP53 (tumor protein p53)
- BCL2L1 (BCL2 like 1)
- DIABLO (diablo IAP-binding mitochondrial protein)
- MAPK8 (mitogen-activated protein kinase 8)
- CXCL8 (C-X-C motif chemokine ligand 8)
- PEBP1 (phosphatidylethanolamine binding protein 1)
- CCL4 (C-C motif chemokine ligand 4)
- IL1B (interleukin 1 beta)
- IL2 (interleukin 2)
- YBX1 (Y-box binding protein 1)
- IFNG (interferon gamma)
- CASP3 (caspase 3)
- SOD1 (superoxide dismutase 1)
- IL1A (interleukin 1 alpha)
- CASP7 (caspase 7)
- TNF (tumor necrosis factor)
- IL4 (interleukin 4)
- CCL2 (C-C motif chemokine ligand 2)
- IL5 (interleukin 5)
- JUN (Jun proto-oncogene, AP-1 transcription factor subunit)
- PLAU (plasminogen activator, urokinase)
- SP1 (Sp1 transcription factor)
- CCL11 (C-C motif chemokine ligand 11)
- CCL5 (C-C motif chemokine ligand 5)
- CHUK (component of inhibitor of nuclear factor kappa B kinase complex)
- SOD2 (superoxide dismutase 2)
- CCL3 (C-C motif chemokine ligand 3)
- MAPK9 (mitogen-activated protein kinase 9)
- IL6 (interleukin 6)
- PLAUR (plasminogen activator, urokinase receptor)
- CSF2 (colony stimulating factor 2)
- PCNA (proliferating cell nuclear antigen)
- PARP1 (poly(ADP-ribose) polymerase 1)
- GPX1 (glutathione peroxidase 1)
- OGG1 (8-oxoguanine DNA glycosylase)
- IL10 (interleukin 10)

Gene list: sodium bichromate
Link: http://ctdbase.org/detail.go?type=chem&acc=C016104
